Organism: Danio rerio
Source: Alliance of Genome Resources disease annotations
Evidence codes: IEA electronic annotation

Associated genes (2):
- hmgcl: implicated via orthology, IEA based on HMGCL (Hsa), Y71G12B.10 (Cel)
- hmgcll1: implicated via orthology, IEA based on Y71G12B.10 (Cel)

Disease: 3-hydroxy-3-methylglutaryl-CoA lyase deficiency
An amino acid metabolic disorder characterized by metabolic acidosis without ketonuria, hypoglycemia, and a characteristic pattern of elevated urinary organic acid metabolites, including 3-hydroxy-3-methylglutaric, 3-methylglutaric, and 3-hydroxyisovaleric acids that has material basis in homozygous or compound heterozygous mutation in the HMGCL gene on chromosome 1p36.11.
Identifier: DOID:0070541
Synonyms: 3-hydroxy 3-methyl glutaric aciduria; 3-hydroxy-3-methylglutaric aciduria; 3-hydroxy-3-methylglutaryl-coenzyme A lyase deficiency; 3-hydroxyl 3-methyl glutaric aciduria; deficiency of hydroxymethylglutaryl-CoA lyase; HMGCLD
Parent terms: is a autosomal recessive disease; is a amino acid metabolic disorder
